Set: LINC00824
Species: Homo sapiens
Database: Enrichr library lncHUB lncRNA Co-Expression
Set type: genes whose expression correlates most with the named gene across public RNA-seq samples
Resource: https://amp.pharm.mssm.edu/lnchub/

Genes (100):
- AARD (alanine and arginine rich domain containing protein)
- ABCF2 (ATP binding cassette subfamily F member 2)
- ADSL (adenylosuccinate lyase)
- ALDH3B1 (aldehyde dehydrogenase 3 family member B1)
- ANKRD55 (ankyrin repeat domain 55)
- ASB4 (ankyrin repeat and SOCS box containing 4)
- ASCL1 (achaete-scute family bHLH transcription factor 1)
- ATAD3B (ATPase family AAA domain containing 3B)
- ATF4 (activating transcription factor 4)
- BOP1 (BOP1 ribosomal biogenesis factor)
- C8orf48 (chromosome 8 open reading frame 48)
- CALU (calumenin)
- CBR1 (carbonyl reductase 1)
- CDKN1C (cyclin dependent kinase inhibitor 1C)
- CXCL17 (C-X-C motif chemokine ligand 17)
- DHX37 (DEAH-box helicase 37)
- DUSP4 (dual specificity phosphatase 4)
- EIF3D (eukaryotic translation initiation factor 3 subunit D)
- ENO1 (enolase 1)
- FARP2 (FERM, ARH/RhoGEF and pleckstrin domain protein 2)
- FOXP2 (forkhead box P2)
- FRG2 (FSHD region gene 2)
- FRG2B (FSHD region gene 2 family member B)
- GAS2L3 (growth arrest specific 2 like 3)
- GJA3 (gap junction protein alpha 3)
- GOLGA6C (golgin A6 family member C)
- GTSE1 (G2 and S-phase expressed 1)
- HMGB3 (high mobility group box 3)
- HOXD13 (homeobox D13)
- HSPA8 (heat shock protein family A (Hsp70) member 8)
- IMPDH1 (inosine monophosphate dehydrogenase 1)
- IZUMO2 (IZUMO family member 2)
- KCTD15 (potassium channel tetramerization domain containing 15)
- KRTAP19-1 (keratin associated protein 19-1)
- LCNL1 (lipocalin like 1)
- LGSN (lengsin, lens protein with glutamine synthetase domain)
- LRGUK (leucine rich repeats and guanylate kinase domain containing)
- MAGEA1 (MAGE family member A1)
- MAGEA4 (MAGE family member A4)
- MAGEA8 (MAGE family member A8)
- MAGEC2 (MAGE family member C2)
- MDH2 (malate dehydrogenase 2)
- METTL2B (methyltransferase 2B, tRNA N3-cytidine)
- MRPL13 (mitochondrial ribosomal protein L13)
- MRTO4 (MRT4 homolog, ribosome maturation factor)
- NCAPH2 (non-SMC condensin II complex subunit H2)
- NDUFB9 (NADH:ubiquinone oxidoreductase subunit B9)
- NSMCE2 (NSE2 SUMO ligase component of SMC5/6 complex)
- NUP205 (nucleoporin 205)
- OPN1SW (opsin 1, short wave sensitive)
- OR4K2 (olfactory receptor family 4 subfamily K member 2)
- OR4M1 (olfactory receptor family 4 subfamily M member 1)
- PAK4 (p21 (RAC1) activated kinase 4)
- PFAS (phosphoribosylformylglycinamidine synthase)
- PGC (progastricsin)
- PIM3 (Pim-3 proto-oncogene, serine/threonine kinase)
- PINX1 (PIN2 (TERF1) interacting telomerase inhibitor 1)
- PIP5KL1 (phosphatidylinositol-4-phosphate 5-kinase like 1)
- PNMA5 (PNMA family member 5)
- POLR3K (RNA polymerase III subunit K)
- PPM1F (protein phosphatase, Mg2+/Mn2+ dependent 1F)
- PRAME (PRAME nuclear receptor transcriptional regulator)
- PROP1 (PROP paired-like homeobox 1)
- PTP4A3 (protein tyrosine phosphatase 4A3)
- PUS7 (pseudouridine synthase 7)
- RANBP1 (RAN binding protein 1)
- RBM28 (RNA binding motif protein 28)
- RPL4 (ribosomal protein L4)
- RPS16 (ribosomal protein S16)
- SDCBP (syndecan binding protein)
- SEMA3A (semaphorin 3A)
- SEMA3D (semaphorin 3D)
- SFTA2 (surfactant associated 2)
- SLC14A2 (solute carrier family 14 member 2)
- SLC22A31 (solute carrier family 22 member 31)
- SLC35G3 (solute carrier family 35 member G3)
- SLC35G4 (solute carrier family 35 member G4)
- SLC4A2 (solute carrier family 4 member 2)
- SLC6A15 (solute carrier family 6 member 15)
- SLCO5A1 (solute carrier organic anion transporter family member 5A1)
- SMARCA4 (SWI/SNF related BAF chromatin remodeling complex subunit ATPase 4)
- SMARCB1 (SWI/SNF related BAF chromatin remodeling complex subunit B1)
- SMPDL3B (sphingomyelin phosphodiesterase acid like 3B)
- SND1 (staphylococcal nuclease and tudor domain containing 1)
- SOX11 (SRY-box transcription factor 11)
- ST6GALNAC4 (ST6 N-acetylgalactosaminide alpha-2,6-sialyltransferase 4)
- SUPT5H (SPT5 homolog, DSIF elongation factor subunit)
- SYNPO2L (synaptopodin 2 like)
- TAAR5 (trace amine associated receptor 5)
- TATDN1 (TatD DNase domain containing 1)
- TFAP4 (transcription factor AP-4)
- THAP8 (THAP domain containing 8)
- TMEM225 (transmembrane protein 225)
- TNFSF13B (TNF superfamily member 13b)
- TRMU (tRNA mitochondrial 2-thiouridylase)
- TYW2 (tRNA wybutosine-synthesizing protein 2)
- VARS1 (valyl-tRNA synthetase 1)
- WASHC5 (WASH complex subunit 5)
- XAGE2 (X antigen family member 2)
- ZNF710 (zinc finger protein 710)
